ULCERATIVE COLITIS
Homo sapiens, Enrichr library GWAS Catalog 2025

Set type: genes mapped to variants associated with a trait
Resource: https://www.ebi.ac.uk/gwas

Genes (398):
AAMP, ABHD16A, ABRAXAS2, ACAP3, ACSL6, ACTR3B, ADA, ADAD1, ADCY7, ADO, AGER, AGPAT1, AHR, AIF1, AMIGO3, AMT, AMZ1, APEH, APOM, ARFRP1, ARIH2, ATF6B, ATP6V0A1, ATP6V1G2, ATRIP,
AURKAIP1, BAG6, BPIFA2, BPIFA3, BRD2, BSN, BTNL2, C2, C4A, C4B, CACNA1S, CACNA2D1, CALHM6, CALM3, CAMK2A, CAMTA1, CARD11, CARD9, CAVIN1, CCDC116, CCDC51, CCDC71, CCHCR1, CCL20, CCNL2,
CCNY, CCR1, CCR2, CCR3, CCR5, CCRL2, CD28, CDC42SE2, CDH1, CDH3, CDK12, CDSN, CELSR3, CEP250, CEP72, CFB, CHP1, CIITA, CLIC1, CNTF, CNTNAP2, COL13A1, COL7A1, CPTP, CPXM2,
CRTC3, CSF2, CSNK2B, CTLA4, CXCR2, CYP21A2, DAG1, DAGLB, DALRD3, DAP, DDAH2, DDR1, DDX39B, DLD, DNAI4, DNLZ, DUSP1, DVL1, DXO, DYNLT5, EEF1AKMT2, EGFL8, EHMT2, ENTR1, ERBB2,
ERRFI1, ETS1, EXD1, EXOC3, FAM53B, FAXDC2, FBXL20, FCAR, FCGR2A, FCGR2B, FCGR2C, FCGR3A, FCGR3B, FKBPL, FLOT1, FNIP1, FYB1, FYN, GLYAT, GMPPB, GNA12, GPANK1, GPD2, GPR35, GPSM1,
GPSM3, GPX1, GRAMD1B, GRB7, GRID2IP, GSDMA, GSDMB, GTF2H4, HDAC11, HDAC7, HDAC9, HINT1, HLA-B, HLA-C, HLA-DQA1, HLA-DQA2, HLA-DQB1, HLA-DQB2, HLA-DRA, HLA-DRB1, HLA-DRB5, HNF4A, HSPA1A, HSPA1B, HSPA1L,
HSPA6, ICOS, ICOSLG, IER3, IFNG, IHO1, IKZF3, IL10, IL12B, IL12RB2, IL17REL, IL19, IL1R2, IL2, IL21, IL22, IL23R, IL26, IL3, IL7R, IMPDH2, INAVA, INO80, INPP5E, INSL4,
INSL5, INSL6, INTS11, IP6K1, IP6K2, IRF1, IRF5, IRF8, ITGA4, ITGAL, ITIH4, ITPKA, JAK2, JRKL, KDELR2, KIF21B, KIR3DL1, KIR3DL2, KLHDC8B, KPNA7, LAMB1, LAMB2, LHX3, LIFR, LIME1,
LPXN, LRRC3C, LSM2, LSP1, LST1, LTA, LTB, LTF, LY6G5B, LY6G5C, LY6G6C, LY6G6D, LY6G6F, LYRM7, MAML2, MANBA, MAP3K8, MCCD1, MED1, MICA, MICB, MIEN1, MIER1, MMEL1, MPIG6B,
MRPL20, MSH5, MST1, MST1R, MXRA8, NACC2, NAGLU, NCKIPSD, NCR3, NDUFAF1, NDUFAF3, NELFE, NEU1, NEUROD2, NFKB1, NFKB2, NFKBIL1, NFKBIZ, NICN1, NKX2-3, NKX3-1, NOTCH1, NOTCH4, NR5A2, NUSAP1,
NXPE1, NXPE4, OIP5, OR5B12, OR5B2, OR5B21, ORMDL3, OSMR, OTUD3, P4HA2, P4HTM, PARK7, PBX2, PDLIM4, PER3, PFKFB4, PGAP3, PIM3, PKIG, PLA2G2E, PLCG2, PLCH2, PLCL1, PLXNB1, PMPCA,
PNMT, POU5F1, PPP1R1B, PPT2, PRKAB1, PRKAR2A, PRKCB, PRKCD, PROCR, PRRC2A, PRRT1, PRXL2B, PSMG1, PSORS1C1, PSORS1C2, PTGER4, PTPRC, PUS10, PUSL1, QRICH1, QSOX2, RAPGEF6, RBM7, REL, REV3L,
REXO2, RFTN2, RGS14, RHOA, RNF123, RNF186, RNF5, RORC, RPL3, RTEL1, RTF1, SAPCD1, SATB2, SCNN1D, SDF2L1, SEC16A, SEMA6D, SERBP1, SERINC3, SGIP1, SHISA5, SKIC2, SLC11A1, SLC16A10, SLC22A4,
SLC22A5, SLC25A20, SLC26A3, SLC26A6, SLC2A4RG, SLC34A1, SLC35D1, SLC39A11, SLC44A4, SLC6A7, SLC9A3, SMAD3, SMURF1, SNAPC4, STAC2, STARD3, STAT3, STAT5A, STAT5B, STMN3, SYNGR1, TAS1R3, TCAP, TCF19, TCTA,
TMA7, TMEM250, TMEM89, TNF, TNFRSF14, TNFRSF6B, TNFRSF9, TNFSF15, TNFSF8, TNPO3, TNXB, TOM1, TPPP, TRAF3IP2, TRAPPC3L, TREX1, TRIM8, TSBP1, TSPAN33, TTLL8, TTPAL, TTYH3, UBA7, UBAC1, UBE2J2,
UBE2L3, UBLCP1, UCN2, UQCC1, UQCRC1, USP12, USP19, USP4, UTS2, VAMP3, VARS1, VARS2, VWA7, WDR6, WNT2, YDJC, ZBTB12, ZBTB46, ZFP90, ZFP91, ZGPAT, ZNF365, ZPBP2
